Organism: Homo sapiens
Source: Harmonizome dataset Pathway Commons Protein-Protein Interactions
Set type: interacting protein
Association: protein-protein associations from low-throughput or high-throughput protein-protein interaction data
Measurement: association by data aggregation

Genes (46):
AR CDC14B CDC20 CDC27 CDK1 CDK2 DNAJB6 DNAJB8 ELL EP300 FOXO1 FOXO3 FZR1 GYS1 H3C2 HDAC6 HNF4A HOXA10 HSPA1B ING1 KAT2A KAT2B KRT78 MYC MYOD1
NCOA2 NUDT21 PAPOLA PCK1 PHB2 PML RB1 RBP1 RIPK1 RIPK3 RTN4 RUNX3 SARS1 SIRT1 SP140 SPOP TP73 TUBA4A TUBB UBC XPO1

Set: SIRT2
sirtuin 2. This gene encodes a member of the sirtuin family of proteins, homologs to the yeast Sir2 protein. Members of the sirtuin family are characterized by a sirtuin core domain and grouped into four classes. The functions of human sirtuins have not yet been determined; however, yeast sirtuin proteins are known to regulate epigenetic gene silencing and suppress recombination of rDNA. Studies suggest that the human sirtuins may function as intracellular regulatory proteins with mono-ADP-ribosyltransferase activity. The protein encoded by this gene is included in class I of the sirtuin family. Several transcript variants are resulted from alternative splicing of this gene. [provided by RefSeq, Jul 2010] (NCBI Entrez Gene Database, 22933)
Link: http://www.ncbi.nlm.nih.gov/gene/22933
